Gene list: rps9
Organism: Homo sapiens
Source: Harmonizome dataset GeneRIF Biological Term Annotations
Set type: biological term
Association: gene-biological term associations from literature-supported statements describing functions of genes
Measurement: association by literature curation
ribosomal protein S9. Ribosomes, the organelles that catalyze protein synthesis, consist of a small 40S subunit and a large 60S subunit. Together these subunits are composed of 4 RNA species and approximately 80 structurally distinct proteins. This gene encodes a ribosomal protein that is a component of the 40S subunit. The protein belongs to the S4P family of ribosomal proteins. It is located in the cytoplasm. Variable expression of this gene in colorectal cancers compared to adjacent normal tissues has been observed, although no correlation between the level of expression and the severity of the disease has been found. As is typical for genes encoding ribosomal proteins, multiple processed pseudogenes derived from this gene are dispersed through the genome. [provided by RefSeq, Jul 2008] (NCBI Entrez Gene Database, 6203)

Genes (2):
- NPM1 (nucleophosmin 1)
- RPS9 (ribosomal protein S9)
